Organism: Homo sapiens
Source: Rat Genome Database disease ontology annotations
Evidence codes: EXP inferred from experiment; IAGP association of genotype and phenotype

Genes annotated directly (1):
- SLC27A4 (solute carrier family 27 member 4): EXP from CTD; IAGP from ClinVar; IAGP from OMIM; 5 more

Disease: Ichthyosis Prematurity Syndrome
Identifier: DOID:9001309
Synonyms: Ichthyosis congenita IV; Ichthyosis, SLC27A4-related; IPS; SLC27A4-RELATED CONDITION
Parent terms: is a ichthyosis; is a syndrome; is a Premature Infant Diseases
